FLUMAZENIL
Homo sapiens, DGIdb

Targets (19):
- CYP2C19 (cytochrome P450 family 2 subfamily C member 19): DTC
- GABRA1 (gamma-aminobutyric acid type A receptor subunit alpha1): modulator, negative modulator; ChEMBL, GuideToPharmacology, TEND, TdgClinicalTrial
- GABRA2 (gamma-aminobutyric acid type A receptor subunit alpha2): modulator, negative modulator; ChEMBL, GuideToPharmacology, TEND, TTD, TdgClinicalTrial
- GABRA3 (gamma-aminobutyric acid type A receptor subunit alpha3): modulator, negative modulator; ChEMBL, GuideToPharmacology, TEND, TTD, TdgClinicalTrial
- GABRA4 (gamma-aminobutyric acid type A receptor subunit alpha4): modulator, negative modulator; ChEMBL, GuideToPharmacology
- GABRA5 (gamma-aminobutyric acid type A receptor subunit alpha5): modulator, negative modulator; ChEMBL, GuideToPharmacology, TEND, TTD, TdgClinicalTrial
- GABRA6 (gamma-aminobutyric acid type A receptor subunit alpha6): modulator, negative modulator; ChEMBL, GuideToPharmacology
- GABRB1 (gamma-aminobutyric acid type A receptor subunit beta1): negative modulator; ChEMBL
- GABRB2 (gamma-aminobutyric acid type A receptor subunit beta2): negative modulator; ChEMBL
- GABRB3 (gamma-aminobutyric acid type A receptor subunit beta3): negative modulator; ChEMBL
- GABRD (gamma-aminobutyric acid type A receptor subunit delta): negative modulator; ChEMBL
- GABRE (gamma-aminobutyric acid type A receptor subunit epsilon): negative modulator; ChEMBL
- GABRG1 (gamma-aminobutyric acid type A receptor subunit gamma1): negative modulator; ChEMBL
- GABRG2 (gamma-aminobutyric acid type A receptor subunit gamma2): negative modulator; ChEMBL
- GABRG3 (gamma-aminobutyric acid type A receptor subunit gamma3): negative modulator; ChEMBL, TTD
- GABRP (gamma-aminobutyric acid type A receptor subunit pi): negative modulator; ChEMBL
- GABRQ (gamma-aminobutyric acid type A receptor subunit theta): negative modulator; ChEMBL
- NFE2L2 (NFE2 like bZIP transcription factor 2): DTC
- TSPO (translocator protein): TTD
